Organism: Mus musculus
Source: Mouse Genome Informatics, Mammalian Phenotype annotations of single-gene genotypes

Genes whose perturbation gives this phenotype (31):
- Agrn (agrin): Agrn<nmf380>/Agrn<nmf380> PMID:21890498
- Rb1 (RB transcriptional corepressor 1): Rb1<tm2.1Fad>/Rb1<tm2.1Fad> PMID:24662053
- Hoxc10 (homeobox C10): Hoxc10<tm1Emca>/Hoxc10<tm1Emca> PMID:19623272
- uns (unsteady): uns/uns
- Ndrg1 (N-myc downstream regulated gene 1): Ndrg1<tm1Myta>/Ndrg1<tm1Myta> PMID:21303696; Ndrg1<str>/Ndrg1<str> PMID:21303696
- Chat (choline O-acetyltransferase): Chat/Slc18a3<tm1.1Vpra>/Chat/Slc18a3<tm1.1Vpra> PMID:19635813
- B4gat1 (beta-1,4-glucuronyltransferase 1): B4gat1<m1Ddg>/B4gat1<tm1(KOMP)Vlcg> PMID:23217742
- Ndnf (neuron-derived neurotrophic factor): Ndnf<em1Nou>/Ndnf<em1Nou> PMID:35051783
- Cfap276 (cilia and flagella associated protein 276): Cfap276<em1Fuxi>/Cfap276<em1Fuxi> PMID:31199454; Cfap276<em1Fuxi>/Cfap276<+> PMID:31199454
- Selenon (selenoprotein N): Selenon<tm1.2Mred>/Selenon<tm1.2Mred> PMID:21131290; Selenon<tm1.2Mred>/Selenon<tm1.2Mred> PMID:21858002
- nad: nad/nad PMID:16542671
- Clp1 (CLP1, cleavage and polyadenylation factor I subunit): Clp1<tm1.1Pngr>/Clp1<tm1.1Pngr> PMID:23474986
- Zfp106 (zinc finger protein 106): Zfp106<tm1a(KOMP)Wtsi>/Zfp106<tm1a(KOMP)Wtsi> PMID:26604141
- Clcc1 (chloride channel CLIC-like 1): Clcc1<m1J>/Clcc1<m1J> PMID:25698737
- Rrm2b (ribonucleotide reductase M2 B (TP53 inducible)): Rrm2b<tm1Ynak>/Rrm2b<tm1Ynak> PMID:12858174
- Scyl1 (SCY1-like 1 (S. cerevisiae)): Scyl1<tm1.1Spel>/Scyl1<tm1.1Spel> PMID:29437892
- Hat1 (histone aminotransferase 1): Hat1<tm1.1Mrpa>/Hat1<+> PMID:31290578
- Mtm1 (X-linked myotubular myopathy gene 1): Mtm1<tm1.1Jman>/Y PMID:22068590; Mtm1<tm1Itl>/Y PMID:22068590
- Morc2a (microrchidia 2A): Morc2a<em1Snupy>/Morc2a<+> PMID:34695197
- Slc18a3 (solute carrier family 18 (vesicular monoamine), member 3): Chat/Slc18a3<tm1.1Vpra>/Chat/Slc18a3<tm1.1Vpra> PMID:19635813
- Scn4a (sodium channel, voltage-gated, type IV, alpha): Scn4a<tm1.1Ljh>/Scn4a<tm1.1Ljh> PMID:18317596; Scn4a<tm1Ljh>/Scn4a<tm1Ljh> PMID:18317596
- Pla2g6 (phospholipase A2, group VI): Pla2g6<m1Sein>/Pla2g6<m1Sein> PMID:19893029
- Dnajb4 (DnaJ heat shock protein family (Hsp40) member B4): Dnajb4<em1Sngi>/Dnajb4<+> PMID:36512060
- Chrne (cholinergic receptor, nicotinic, epsilon polypeptide): Chrne<tm1Jrs>/Chrne<tm1Jrs> PMID:9362465; Chrne<tm1Vwi>/Chrne<tm1Vwi> PMID:8917583
- Mdga2 (MAM domain containing glycosylphosphatidylinositol anchor 2): Mdga2<Tg(Prnp-PFN1*G118V)838Kiaei>/Mdga2<+> PMID:28040732
- Dmd (dystrophin, muscular dystrophy): Dmd<mdx>/Dmd<mdx> PMID:26566673
- Notch3 (notch 3): Notch3<hpbk>/Notch3<hpbk>
- H6pd (hexose-6-phosphate dehydrogenase (glucose 1-dehydrogenase)): H6pd<tm1Pmst>/H6pd<tm1Pmst> PMID:21106871
- Pabpn1 (poly(A) binding protein, nuclear 1): Pabpn1<tm1.2Gpvl>/Pabpn1<+> PMID:28575395; Pabpn1<tm2.2Gpvl>/Pabpn1<+> PMID:28575395
- Tardbp (TAR DNA binding protein): Tardbp<tm3.1Ckjs>/Tardbp<+> PMID:31964415
- Magel2 (MAGE family member L2): Magel2<tm1Stw>/Magel2<tm1Stw> PMID:27436578

Further genes annotated to more specific terms (25):
- Acta1
- Als2 (alsin Rho guanine nucleotide exchange factor)
- Ar (androgen receptor)
- Asah1 (N-acylsphingosine amidohydrolase 1)
- Barx2 (BarH-like homeobox 2)
- Bub1b (BUB1B, mitotic checkpoint serine/threonine kinase)
- Col13a1 (collagen, type XIII, alpha 1)
- Des (desmin)
- Hoxb2 (homeobox B2)
- Ighmbp2 (immunoglobulin mu DNA binding protein 2)
- Itga7 (integrin alpha 7)
- Lamc1 (laminin, gamma 1)
- Ldb3 (LIM domain binding 3)
- Lmod3 (leiomodin 3 (fetal))
- Myh4
- Plaa (phospholipase A2, activating protein)
- Slc6a8 (solute carrier family 6 (neurotransmitter transporter, creatine), member 8)
- Tcap (titin-cap)
- Tnnt1 (troponin T1, skeletal, slow)
- Ttn (titin)
- Ttpa (tocopherol (alpha) transfer protein)
- Vapb (vesicle-associated membrane protein, associated protein B and C)
- Vegfa (vascular endothelial growth factor A)
- Vps54 (VPS54 GARP complex subunit)
- Wasf1 (WASP family, member 1)

Phenotype: skeletal muscle atrophy
acquired diminution of the size of skeletal muscle tissue associated with wasting as from death and reabsorption of cells, diminished cellular proliferation, decreased cellular volume, pressure, ischemia, malnutrition, reduced function or malfunction, or hormonal changes; occurs with age, immobilization, weightlessness, malnutrition or denervation
Identifier: MP:0009417
Parent terms: is a muscular atrophy; is a decreased skeletal muscle size
Child terms with annotated genes: skeletal muscle fiber atrophy (29); facial muscle atrophy (3)
